# endoplasmic reticulum-vacuole membrane contact site

Organism: Schizosaccharomyces pombe
Source: Gene Ontology annotations
Aspect: cellular component
Evidence codes: IC inferred by curator

A zone of apposition between endoplasmic-reticulum and lytic vacuole membranes, structured by bridging complexes.

Genes annotated directly (1):
- snx12 (sorting nexin Snx12): is active in, IC

Identifier: GO:0098853
Synonyms: ER-vacuole membrane contact site
Parent terms: is a organelle membrane contact site
